Organism: Aspergillus nidulans FGSC A4
Source: Gene Ontology annotations
Aspect: biological process
Evidence codes: IBA biological aspect of ancestor; IEA electronic annotation

Genes annotated directly (2):
- ANIA_00745 (rRNA 2'-O-methyltransferase fibrillarin family protein): involved in, IBA
- ANIA_03038 (rRNA 2'-O-methyltransferase fibrillarin-like protein): involved in, IBA

Genes annotated directly: involved in, IEA (4):
- ANIA_01319 (uncharacterized protein)
- pxr1 (telomerase inhibitor/ribosome biogenesis protein PXR1)
- sik1 (snoRNP complex protein NOP56)
- nop58 (RNA-processing protein NOP58)

GO term: box C/D sno(s)RNA 3'-end processing
Any process involved in forming the mature 3' end of a box C/D RNA molecule.
Identifier: GO:0000494
Synonyms: box C/D RNA 3' end processing
Parent terms: is a sno(s)RNA 3'-end processing; is a box C/D sno(s)RNA processing
